Organism: Homo sapiens
Source: Enrichr library huMAP
Set type: proteins that physically interact with the named protein or belong to its complex
Resource: http://proteincomplexes.org/

Genes (14):
- LIMA1 (LIM domain and actin binding 1)
- MYO1C (myosin IC)
- ACTA1 (actin alpha 1, skeletal muscle)
- LRRFIP2 (LRR binding FLII interacting protein 2)
- GSN (gelsolin)
- KIAA1671 (KIAA1671)
- CRACD (capping protein inhibiting regulator of actin dynamics)
- ACTG1 (actin gamma 1)
- CARMIL2 (capping protein regulator and myosin 1 linker 2)
- SVIL (supervillin)
- MYL12B (myosin light chain 12B)
- SPECC1L (sperm antigen with calponin homology and coiled-coil domains 1 like)
- MYH9 (myosin heavy chain 9)
- MISP (mitotic spindle positioning)

Set: CAPZA2
